Gene set: PENTAERYTHRITOL TETRANITRATE
Species: Homo sapiens
Database: Harmonizome dataset DGIdb Drug Targets 2026
Description: A pentaerythritol nitrate in which all four hydroxy groups of pentaerythritol have been converted to the corresponding nitrate ester. It is a vasodilator with properties similar to those of glyceryl trinitrate, but with a more prolonged duration of action, and is used for treatment of angina pectoris. It is also one of the most powerful high explosives known and is a component of the plastic explosive known as Semtex. (Chemical Entities of Biological Interest Ontology, CHEBI_25879)
Link: https://dgidb.org/results?searchType=drug&searchTerms=PENTAERYTHRITOL TETRANITRATE
Set type: drug
Association: protein-drug associations by data aggregation and curation
Measurement: association by data aggregation

Genes (4):
- GUCY1A1 (guanylate cyclase 1 soluble subunit alpha 1)
- GUCY1B1 (guanylate cyclase 1 soluble subunit beta 1)
- GUCY1A2 (guanylate cyclase 1 soluble subunit alpha 2)
- ALDH1A1 (aldehyde dehydrogenase 1 family member A1)
